# Cryoglobulinemia

Organism: Homo sapiens
Source: Harmonizome dataset DisGeNET Gene-Disease Associations
Set type: disease
Association: gene-disease associations curated from genetic association studies
Measurement: genetic association by data aggregation from genome-wide association and other genetic association studies

A condition characterized by the presence of cryoglobulins in the blood. Cryoglobulins are abnormal proteins that precipitate within the microvasculature on exposure to cold; microvasculature effects of cryoglobulinemia may result in restricted tissue blood flow, tissue hypoxia, and tissue necrosis. --2004 (Experimental Factor Ontology, EFO_0005846)

Genes (36):
- ADK (adenosine kinase)
- BCL2 (BCL2 apoptosis regulator)
- BTG3 (BTG anti-proliferation factor 3)
- CCL2 (C-C motif chemokine ligand 2)
- CCR5 (C-C motif chemokine receptor 5)
- CRYGD (crystallin gamma D)
- CXCL10 (C-X-C motif chemokine ligand 10)
- CXCL13 (C-X-C motif chemokine ligand 13)
- GPT (glutamic--pyruvic transaminase)
- HLA-A (major histocompatibility complex, class I, A)
- HLA-DRB1 (major histocompatibility complex, class II, DR beta 1)
- IFNA1 (interferon alpha 1)
- IFNA13 (interferon alpha 13)
- IFNG (interferon gamma)
- IFNL3 (interferon lambda 3)
- IL1R2 (interleukin 1 receptor type 2)
- IL1RN (interleukin 1 receptor antagonist)
- ITGAM (integrin subunit alpha M)
- IVNS1ABP (influenza virus NS1A binding protein)
- KIR3DL1 (killer cell immunoglobulin like receptor, three Ig domains and long cytoplasmic tail 1)
- LAG3 (lymphocyte activating 3)
- MYC (MYC proto-oncogene, bHLH transcription factor)
- MYD88 (MYD88 innate immune signal transduction adaptor)
- NLRP3 (NLR family pyrin domain containing 3)
- NOTCH4 (notch receptor 4)
- NR1D2 (nuclear receptor subfamily 1 group D member 2)
- PAEP (progestagen associated endometrial protein)
- PTPN11 (protein tyrosine phosphatase non-receptor type 11)
- SMN1 (survival of motor neuron 1, telomeric)
- SMN2 (survival of motor neuron 2, centromeric)
- TLR2 (toll like receptor 2)
- TNF (tumor necrosis factor)
- TNFSF13B (TNF superfamily member 13b)
- TSLP (thymic stromal lymphopoietin)
- VCAM1 (vascular cell adhesion molecule 1)
- VIPR1 (vasoactive intestinal peptide receptor 1)

Link: https://www.disgenet.org/browser/0/1/0/C0010403
